NCIH1437 LUNG
Homo sapiens, Enrichr library Cancer Cell Line Encyclopedia

Set type: genes highly expressed in a cancer cell line relative to other lines
Resource: https://portals.broadinstitute.org/ccle/home

Genes (137):
- ABCC6 (ATP binding cassette subfamily C member 6)
- ADAM15 (ADAM metallopeptidase domain 15)
- ADSS1 (adenylosuccinate synthase 1)
- AHCYL1 (adenosylhomocysteinase like 1)
- AKT1 (AKT serine/threonine kinase 1)
- ALDH3B1 (aldehyde dehydrogenase 3 family member B1)
- AMBP (alpha-1-microglobulin/bikunin precursor)
- AR (androgen receptor)
- ARTN (artemin)
- AZGP1 (alpha-2-glycoprotein 1, zinc-binding)
- BCAS1 (brain enriched myelin associated protein 1)
- BOLA1 (bolA family member 1)
- BPIFA2 (BPI fold containing family A member 2)
- BPIFB4 (BPI fold containing family B member 4)
- CAPN9 (calpain 9)
- CARD14 (caspase recruitment domain family member 14)
- CASP9 (caspase 9)
- CATSPERB (catsper channel auxiliary subunit beta)
- CCDC160 (coiled-coil domain containing 160)
- CCN5 (cellular communication network factor 5)
- CCNP (cyclin P)
- CD14 (CD14 molecule)
- CDNF (cerebral dopamine neurotrophic factor)
- CHRNA6 (cholinergic receptor nicotinic alpha 6 subunit)
- CLDN10 (claudin 10)
- CPNE4 (copine 4)
- CPS1 (carbamoyl-phosphate synthase 1)
- CPS1-IT1 (CPS1 intronic transcript 1)
- CREB3L4 (cAMP responsive element binding protein 3 like 4)
- CYP1B1-AS1 (CYP1B1 antisense RNA 1)
- CYP24A1 (cytochrome P450 family 24 subfamily A member 1)
- CYP2B7P (cytochrome P450 family 2 subfamily B member 7, pseudogene)
- DCST2 (DC-STAMP domain containing 2)
- DENND4B (DENN domain containing 4B)
- DICER1-AS1 (DICER1 antisense RNA 1)
- DRC12 (dynein regulatory complex subunit 12 homolog)
- DSCAM-AS1 (DSCAM antisense RNA 1)
- ELAPOR1 (endosome-lysosome associated apoptosis and autophagy regulator 1)
- FBXO24 (F-box protein 24)
- FGA (fibrinogen alpha chain)
- FGB (fibrinogen beta chain)
- FGG (fibrinogen gamma chain)
- FIBCD1 (fibrinogen C domain containing 1)
- FSIP1 (fibrous sheath interacting protein 1)
- FURIN (furin, paired basic amino acid cleaving enzyme)
- GRAMD2A (GRAM domain containing 2A)
- GSEC (G-quadruplex forming sequence containing lncRNA)
- HAL (histidine ammonia-lyase)
- HAR1A (highly accelerated region 1A)
- HHIPL2 (HHIP like 2)
- HMGB3 (high mobility group box 3)
- INSL4 (insulin like 4)
- INTS3 (integrator complex subunit 3)
- KIAA0319 (KIAA0319)
- KNDC1 (kinase non-catalytic C-lobe domain containing 1)
- KRT78 (keratin 78)
- KRT81 (keratin 81)
- KRT83 (keratin 83)
- KRT86 (keratin 86)
- LGALS8-AS1 (LGALS8 antisense RNA 1)
- LGSN (lengsin, lens protein with glutamine synthetase domain)
- LINC00313 (long independently transcribed non-coding RNA 313)
- LINC00319 (long independently transcribed non-coding RNA 319)
- LINC00473 (long independently transcribed non-coding RNA 473)
- LINC00862 (long independently transcribed non-coding RNA 862)
- LINC01554 (long independently transcribed non-coding RNA 1554)
- LOC100128126
- LOC100128511
- LOC100131347
- LOC100292680
- LOC100505592
- LOC100505601
- LOC100507186
- LOC100507378
- LOC100507501
- LOC100507670
- LOC284751
- LOC440335
- LOC727869
- LPGAT1 (lysophosphatidylglycerol acyltransferase 1)
- MELTF-AS1 (MELTF antisense RNA 1)
- MGRN1 (mahogunin ring finger 1)
- MIR9-1HG (MIR9-1 host gene)
- MUC5AC (mucin 5AC, oligomeric mucus/gel-forming)
- MUC5B (mucin 5B, oligomeric mucus/gel-forming)
- NCCRP1 (NCCRP1, F-box associated domain containing)
- NDUFS6 (NADH:ubiquinone oxidoreductase subunit S6)
- NPR1 (natriuretic peptide receptor 1)
- NR0B1 (nuclear receptor subfamily 0 group B member 1)
- NR4A1 (nuclear receptor subfamily 4 group A member 1)
- NR4A2 (nuclear receptor subfamily 4 group A member 2)
- NRAD1 (non-coding RNA in the aldehyde dehydrogenase 1A pathway)
- OVGP1 (oviductal glycoprotein 1)
- OXLD1 (oxidoreductase like domain containing 1)
- PACS1 (phosphofurin acidic cluster sorting protein 1)
- PANX2 (pannexin 2)
- PC (pyruvate carboxylase)
- PKD1L2 (polycystin 1 like 2 (gene/pseudogene))
- PLA2G10 (phospholipase A2 group X)
- PPARGC1A (PPARG coactivator 1 alpha)
- PRPF40B (pre-mRNA processing factor 40B)
- PTGS1 (prostaglandin-endoperoxide synthase 1)
- PTP4A1 (protein tyrosine phosphatase 4A1)
- RASD1 (ras related dexamethasone induced 1)
- RASIP1 (Ras interacting protein 1)
- RHBDL1 (rhomboid like 1)
- RHOV (ras homolog family member V)
- RND1 (Rho family GTPase 1)
- RORC (RAR related orphan receptor C)
- RSPO3 (R-spondin 3)
- SCARA5 (scavenger receptor class A member 5)
- SIK1 (salt inducible kinase 1)
- SLC22A3 (solute carrier family 22 member 3)
- SMOC1 (SPARC related modular calcium binding 1)
- SMOX (spermine oxidase)
- SNX27 (sorting nexin 27)
- SPDEF (SAM pointed domain containing ETS transcription factor)
- SPTSSB (serine palmitoyltransferase small subunit B)
- ST3GAL3 (ST3 beta-galactoside alpha-2,3-sialyltransferase 3)
- SULT1A2 (sulfotransferase family 1A member 2)
- SYCE3 (synaptonemal complex central element protein 3)
- SYT13 (synaptotagmin 13)
- TARS2 (threonyl-tRNA synthetase 2, mitochondrial)
- TFF1 (trefoil factor 1)
- TMEM92 (transmembrane protein 92)
- TMPRSS13 (transmembrane serine protease 13)
- UBALD1 (UBA like domain containing 1)
- UBN1 (ubinuclein 1)
- VSIG10L (V-set and immunoglobulin domain containing 10 like)
- WWTR1-AS1 (WWTR1 antisense RNA 1)
- XK (X-linked Kx blood group antigen, Kell and VPS13A binding protein)
- YBX2 (Y-box binding protein 2)
- ZFYVE19 (zinc finger FYVE-type containing 19)
- ZG16 (zymogen granule protein 16)
- ZNF469 (zinc finger protein 469)
- ZNF500 (zinc finger protein 500)
- ZNF687 (zinc finger protein 687)
